GO term: L-glutamate N-acetyltransferase activity, acting on acetyl-CoA as donor
Species: Bos taurus
Database: Gene Ontology annotations
Description: Catalysis of the reaction: L-glutamate + acetyl-CoA = N-acetyl-L-glutamate + CoA + H+.
Identifier: GO:0004042
Synonyms: acetyl-CoA:L-glutamate N-acetyltransferase activity
Parent terms: is a L-amino-acid N-acetyltransferase activity
Aspect: molecular function
Evidence codes: IBA biological aspect of ancestor; IEA electronic annotation

Genes annotated directly (1):
- NAGS (N-acetylglutamate synthase): enables, IEA; IBA
